synaptic vesicle budding from presynaptic endocytic zone membrane
Bos taurus, Gene Ontology annotations

Evagination of the presynaptic membrane, resulting in the formation of a new synaptic vesicle.

Identifier: GO:0016185
Synonyms: synaptic vesicle budding from pre-synaptic membrane; synaptic vesicle budding involved in synaptic vesicle endocytosis
Parent terms: is a synaptic vesicle budding; part of synaptic vesicle endocytosis
Aspect: biological process
Evidence codes: IBA biological aspect of ancestor

Genes annotated directly: involved in, IBA (4):
- DNM1 (dynamin 1)
- DNM2 (dynamin 2)
- MX2 (MX dynamin like GTPase 2)
- MX1 (MX dynamin like GTPase 1)
